GO term: oxaloacetate decarboxylase activity
Species: Xenopus laevis
Database: Gene Ontology annotations
Description: Catalysis of the reaction: H+ + oxaloacetate = CO2 + pyruvate.
Identifier: GO:0008948
Synonyms: oxalacetic acid decarboxylase activity; oxaloacetate carboxy-lyase (pyruvate-forming)
Parent terms: is a carboxy-lyase activity
Aspect: molecular function
Evidence codes: IEA electronic annotation

Genes annotated directly (1):
- fahd1.L (fumarylacetoacetate hydrolase domain containing 1 L homeolog): enables, IEA
